# VAT1L

Organism: Homo sapiens
Source: miEAA, miRTarBase mature

microRNAs (6):
- hsa-miR-1185-1-3p
- hsa-miR-1185-2-3p
- hsa-miR-335-5p
- hsa-miR-4503
- hsa-miR-4662a-5p
- hsa-miR-6792-5p
